Organism: Homo sapiens
Source: Harmonizome dataset GeneSigDB Published Gene Signatures
Set type: PubMedID
Association: gene-PubMedID associations by PubMedID of publication reporting gene signature
Measurement: association by data aggregation

Genes (108):
- NDUFS3 (NADH:ubiquinone oxidoreductase core subunit S3)
- APEX2 (apurinic/apyrimidinic endodeoxyribonuclease 2)
- SLC16A1 (solute carrier family 16 member 1)
- UFD1 (ubiquitin recognition factor in ER associated degradation 1)
- DSP (desmoplakin)
- MCM5 (minichromosome maintenance complex component 5)
- ALAD (aminolevulinate dehydratase)
- ALOX15B (arachidonate 15-lipoxygenase type B)
- STX8 (syntaxin 8)
- RRAD (RRAD, Ras related glycolysis inhibitor and calcium channel regulator)
- XBP1 (X-box binding protein 1)
- UBE2V1 (ubiquitin conjugating enzyme E2 V1)
- SNAPC3 (small nuclear RNA activating complex polypeptide 3)
- CANX (calnexin)
- NMT1 (N-myristoyltransferase 1)
- NAB1 (NGFI-A binding protein 1)
- AUH (AU RNA binding methylglutaconyl-CoA hydratase)
- ATP1B1 (ATPase Na+/K+ transporting subunit beta 1)
- PALS2 (protein associated with LIN7 2, MAGUK p55 family member)
- B2M (beta-2-microglobulin)
- DUSP10 (dual specificity phosphatase 10)
- SNRPG (small nuclear ribonucleoprotein polypeptide G)
- HM13 (histocompatibility minor 13)
- CLN5 (CLN5 lysosomal BMP synthase)
- RPS25 (ribosomal protein S25)
- FNBP4 (formin binding protein 4)
- PPARD (peroxisome proliferator activated receptor delta)
- EIF2S2 (eukaryotic translation initiation factor 2 subunit beta)
- SHANK2-AS3 (SHANK2 antisense RNA 3)
- VPS11 (VPS11 core subunit of CORVET and HOPS complexes)
- SFXN1 (sideroflexin 1)
- PUM1 (pumilio RNA binding family member 1)
- EEF1B2 (eukaryotic translation elongation factor 1 beta 2)
- CLDN7 (claudin 7)
- PDIA4 (protein disulfide isomerase family A member 4)
- RPL26L1 (ribosomal protein L26 like 1)
- SLC25A46 (solute carrier family 25 member 46)
- ATP5PO (ATP synthase peripheral stalk subunit OSCP)
- VDAC2 (voltage dependent anion channel 2)
- RAE1 (ribonucleic acid export 1)
- UBE2G1 (ubiquitin conjugating enzyme E2 G1)
- NPM1 (nucleophosmin 1)
- HEXB (hexosaminidase subunit beta)
- HAT1 (histone acetyltransferase 1)
- EBNA1BP2 (EBNA1 binding protein 2)
- CNTNAP2 (contactin associated protein 2)
- RNF20 (ring finger protein 20)
- HAX1 (HCLS1 associated protein X-1)
- HMGA2 (high mobility group AT-hook 2)
- PAK1 (p21 (RAC1) activated kinase 1)
- RAB6C (RAB6C, member RAS oncogene family)
- SLC25A4 (solute carrier family 25 member 4)
- VPS33A (VPS33A core subunit of CORVET and HOPS complexes)
- STUB1 (STIP1 homology and U-box containing protein 1)
- UBP1 (upstream binding protein 1)
- PSMD13 (proteasome 26S subunit, non-ATPase 13)
- SNX16 (sorting nexin 16)
- ASB15 (ankyrin repeat and SOCS box containing 15)
- KTN1 (kinectin 1)
- BAG3 (BAG cochaperone 3)
- CENPF (centromere protein F)
- OXA1L (OXA1L mitochondrial inner membrane insertase)
- HNRNPDL (heterogeneous nuclear ribonucleoprotein D like)
- EEF1D (eukaryotic translation elongation factor 1 delta)
- TRIM26 (tripartite motif containing 26)
- RPS11 (ribosomal protein S11)
- UBE2E1 (ubiquitin conjugating enzyme E2 E1)
- RBMS1 (RNA binding motif single stranded interacting protein 1)
- RPL31 (ribosomal protein L31)
- SRP9 (signal recognition particle 9)
- EXT2 (exostosin glycosyltransferase 2)
- AHCY (adenosylhomocysteinase)
- TARS1 (threonyl-tRNA synthetase 1)
- H3-3B (H3.3 histone B)
- CREB1 (cAMP responsive element binding protein 1)
- ZNF292 (zinc finger protein 292)
- CRYZL1 (crystallin zeta like 1)
- CERS2 (ceramide synthase 2)
- ITGA6 (integrin subunit alpha 6)
- SERPINE2 (serpin family E member 2)
- RPL7 (ribosomal protein L7)
- RPL36A (ribosomal protein L36a)
- CDC16 (cell division cycle 16)
- RPS8 (ribosomal protein S8)
- SNRPE (small nuclear ribonucleoprotein polypeptide E)
- PTS (6-pyruvoyltetrahydropterin synthase)
- TDG (thymine DNA glycosylase)
- ZFR (zinc finger RNA binding protein)
- UBE2N (ubiquitin conjugating enzyme E2 N)
- SPCS3 (signal peptidase complex subunit 3)
- GABPB1 (GA binding protein transcription factor subunit beta 1)
- SLC25A3 (solute carrier family 25 member 3)
- ATP5PF (ATP synthase peripheral stalk subunit F6)
- POLR3K (RNA polymerase III subunit K)
- ELP1 (elongator acetyltransferase complex subunit 1)
- SORD (sorbitol dehydrogenase)
- MCM3 (minichromosome maintenance complex component 3)
- LSM3 (LSM3 homolog, U6 small nuclear RNA and mRNA degradation associated)
- CEP192 (centrosomal protein 192)
- HPS3 (HPS3 biogenesis of lysosomal organelles complex 2 subunit 1)
- RPS7 (ribosomal protein S7)
- RUBCN (rubicon autophagy regulator)
- PSMB4 (proteasome 20S subunit beta 4)
- AP3B1 (adaptor related protein complex 3 subunit beta 1)
- API5 (apoptosis inhibitor 5)
- SLC35A3 (solute carrier family 35 member A3)
- LRRC42 (leucine rich repeat containing 42)
- RPL10 (ribosomal protein L10)

Gene set: 15670303-Table1
Study: PMID:15670303
Link: http://genesigdb.org/genesigdb/signaturedetail.jsp?signatureId=15670303-Table1
